Organism: Homo sapiens
Source: DisGeNET, all sources
Class: Disease or Syndrome

Score 0.3 or more (6):
- FMR1 (fragile X messenger ribonucleoprotein 1)
- CYP2C19 (cytochrome P450 family 2 subfamily C member 19)
- NR5A1 (nuclear receptor subfamily 5 group A member 1)
- NFE2L2 (NFE2 like bZIP transcription factor 2)
- WT1 (WT1 transcription factor)
- XPNPEP2 (X-prolyl aminopeptidase 2)

Score 0.1 to 0.3 (1):
MCM9

Disease: Premature Ovarian Failure 1
UMLS: C4552079
